Organism: Rattus norvegicus
Source: Alliance of Genome Resources disease annotations
Evidence codes: IAGP association of genotype and phenotype; IDA direct assay; IEA electronic annotation; IEP expression pattern

Associated genes (104):
- Adrb2 (adrenoceptor beta 2): marker, IEP PMID:1651697
- Alad (aminolevulinate dehydratase): marker, IEP PMID:17720948
- Anxa1 (annexin A1): marker, IEP PMID:9022675
- Anxa2 (annexin A2): marker, IEP PMID:9022675
- Anxa5 (annexin A5): marker, IEP PMID:9022675
- Apoa5 (apolipoprotein A5): marker, IEP PMID:15941710
- Apoc3 (apolipoprotein C3): implicated, IDA PMID:8429259
- Apoe (apolipoprotein E): marker, IEP PMID:6816881
- App (amyloid beta precursor protein): marker, IEP PMID:37368180
- Aqp3 (aquaporin 3 (Gill blood group)): marker, IEP PMID:12595491
- Arsa (arylsulfatase A): implicated, IDA PMID:7901316
- Atp2a2 (ATPase sarcoplasmic/endoplasmic reticulum Ca2+ transporting 2): marker, IEP PMID:21217071
- Atp5po (ATP synthase peripheral stalk subunit OSCP): marker, IEP PMID:19878644; IEP PMID:9733093
- Bad (BCL2-associated agonist of cell death): marker, IEP PMID:22513421
- Bdnf (brain-derived neurotrophic factor): marker, IEP PMID:20600205
- Cat (catalase): marker, IEP PMID:29896255
- Cav1 (caveolin 1): marker, IEP PMID:21611807
- Cdk5r1 (cyclin-dependent kinase 5 regulatory subunit 1): marker, IEP PMID:22987596
- Col1a2 (collagen type I alpha 2 chain): marker, IEP PMID:8745212
- Col2a1 (collagen type II alpha 1 chain): implicated, IDA PMID:17310101
- Cs (citrate synthase): implicated, IDA PMID:15817832; IDA PMID:29748131
- Cyp19a1 (cytochrome P450, family 19, subfamily a, polypeptide 1): marker, IEP PMID:20149258
- Dcx (doublecortin): marker, IEP PMID:22595232
- Dio2 (iodothyronine deiodinase 2): implicated via orthology, IEA based on dio2 (Dre)
- Dpysl2 (dihydropyrimidinase-like 2): marker, IEP PMID:11694350
- Duox1 (dual oxidase 1): implicated via orthology, IEA based on duox (Dre)
- Duox2 (dual oxidase 2): implicated via orthology, IEA based on duox (Dre)
- Elavl4 (ELAV like RNA binding protein 4): marker, IEP PMID:12859688
- Entpd1 (ectonucleoside triphosphate diphosphohydrolase 1): marker, IEP PMID:15811553
- F7 (coagulation factor VII): marker, IEP PMID:989968
- Foxp3 (forkhead box P3): marker, IEP PMID:29896255
- Gip (gastric inhibitory polypeptide): marker, IEP PMID:9030821
- Gpx1 (glutathione peroxidase 1): implicated, IDA PMID:22733496
- Grk3 (G protein-coupled receptor kinase 3): marker, IEP PMID:19728039
- Gsn (gelsolin): marker, IEP PMID:2848627
- Hsd3b1 (hydroxy-delta-5-steroid dehydrogenase, 3 beta- and steroid delta-isomerase 1): marker, IEP PMID:17244746
- Ifng (interferon gamma): marker, IEP PMID:29896255
- Igf1 (insulin-like growth factor 1): marker, IEP PMID:1380443
- Igfbp2 (insulin-like growth factor binding protein 2): marker, IEP PMID:11834454
- Il10 (interleukin 10): marker, IEP PMID:24534949; IEP PMID:29896255
- Il4 (interleukin 4): marker, IEP PMID:29896255
- Kmt2d (lysine methyltransferase 2D): implicated via orthology, IEA based on KMT2D (Hsa)
- L1cam (L1 cell adhesion molecule): marker, IEP PMID:11085884
- Lipc (lipase C, hepatic type): implicated, IDA PMID:12841343; IDA PMID:9106496
- Map1a (microtubule-associated protein 1A): marker, IEP PMID:3252178
- Map1b (microtubule-associated protein 1B): marker, IEP PMID:3252178
- Mapt (microtubule-associated protein tau): marker, IEP PMID:37368180
- Mb (myoglobin): marker, IEP PMID:25098716
- Mbp (myelin basic protein): marker, IEP PMID:11592121
- Mobp (myelin-associated oligodendrocyte basic protein): marker, IEP PMID:11592121
- Mstn (myostatin): marker, IEP PMID:18997488
- mt-Nd3 (NADH dehydrogenase 3, mitochondrial): marker, IEP PMID:7763274
- Mt3 (metallothionein 3): marker, IEP PMID:10407136
- Mthfr (methylenetetrahydrofolate reductase): marker, IEP PMID:7990714
- Myh6 (myosin heavy chain 6): marker, IEP PMID:1703406
- Myh7 (myosin heavy chain 7): marker, IEP PMID:2950137; IEP PMID:1703406
- Ncam1 (neural cell adhesion molecule 1): marker, IEP PMID:20412599
- Ncoa1 (nuclear receptor coactivator 1): marker, IEP PMID:11850121
- Ncor1 (nuclear receptor co-repressor 1): marker, IEP PMID:11850121
- Nefh (neurofilament heavy chain): marker, IEP PMID:10439464
- Nefl (neurofilament light chain): marker, IEP PMID:10439464
- Nefm (neurofilament medium chain): marker, IEP PMID:10439464
- Ngf (nerve growth factor): marker, IEP PMID:19233274
- Nos2 (nitric oxide synthase 2): marker, IEP PMID:21196918
- Nos3 (nitric oxide synthase 3): marker, IEP PMID:29214681
- Npy (neuropeptide Y): marker, IEP PMID:26538454
- Nr1d1 (nuclear receptor subfamily 1, group D, member 1): marker, IEP PMID:1315530
- Nrgn (neurogranin): marker, IEP PMID:16004982; IEP PMID:20041985
- Otof (otoferlin): marker, IEP PMID:17376979
- Pam (peptidylglycine alpha-amidating monooxygenase): marker, IEP PMID:8940376
- Pcna (proliferating cell nuclear antigen): marker, IEP PMID:21273639
- Pcsk1 (proprotein convertase subtilisin/kexin type 1): marker, IEP PMID:15291740; IEP PMID:16926379
- Phka1 (phosphorylase kinase regulatory subunit alpha 1): implicated, IDA PMID:2774570
- Pitx2 (paired-like homeodomain 2): marker, IEP PMID:17982271
- Plod1 (procollagen-lysine, 2-oxoglutarate 5-dioxygenase 1): marker, IEP PMID:15817667
- Plod2 (procollagen lysine, 2-oxoglutarate 5-dioxygenase 2): marker, IEP PMID:15817667
- Plod3 (procollagen-lysine, 2-oxoglutarate 5-dioxygenase 3): marker, IEP PMID:15817667
- Pnpla3 (patatin like domain 3, 1-acylglycerol-3-phosphate O-acyltransferase): marker, IEP PMID:19619606
- Pomc (proopiomelanocortin): marker, IEP PMID:26538454
- Ptpn22 (protein tyrosine phosphatase, non-receptor type 22): implicated via orthology, IEA based on PTPN22 (Hsa)
- Reln (reelin): marker, IEP PMID:10436054
- RT1-B (RT1 class II, locus B): implicated via orthology, IEA based on HLA-DQB1 (Hsa)
- RT1-Bb (RT1 class II, locus Bb): implicated via orthology, IEA based on HLA-DQB1 (Hsa)
- RT1-Db1 (RT1 class II, locus Db1): implicated via orthology, IEA based on HLA-DRB1 (Hsa)
- RT1-Db2 (RT1 class II, locus Db2): implicated via orthology, IEA based on HLA-DRB1 (Hsa)
- Serpina7 (serpin family A member 7): marker, IEP PMID:2106883
- Shh (sonic hedgehog signaling molecule): marker, IEP PMID:18827446
- Slc26a5 (solute carrier family 26 member 5): marker, IEP PMID:17520268
- Slc2a1 (solute carrier family 2 member 1): marker, IEP PMID:16581179
- Slc34a1 (solute carrier family 34 member 1): marker, IEP PMID:17409279
- Slc9a1 (solute carrier family 9 member A1): marker, IEP PMID:12039959
- Sod1 (superoxide dismutase 1): implicated, IDA PMID:22076484 | marker, IEP PMID:21607622
- Sod2 (superoxide dismutase 2): marker, IEP PMID:29896255
- Srd5a1 (steroid 5 alpha-reductase 1): marker, IEP PMID:20303481
- Star (steroidogenic acute regulatory protein): marker, IEP PMID:17244746
- Tg (thyroglobulin): implicated, IAGP (Tg<rdw>) PMID:11089535; IAGP (Tg<rdw>) PMID:16365524; IAGP PMID:11089535; 1 more
- Thbd (thrombomodulin): marker via orthology, IEA based on THBD (Hsa)
- Thra (thyroid hormone receptor alpha): implicated via orthology, IEA based on thraa (Dre)
- Tomm70 (translocase of outer mitochondrial membrane 70): marker, IEP PMID:10582581
- Trh (thyrotropin releasing hormone): marker, IEP PMID:16926379 | implicated via orthology, IEA based on TRH (Hsa)
- Tshb (thyroid stimulating hormone subunit beta): implicated via orthology, IEA based on TSHB (Hsa)
- Ucp2 (uncoupling protein 2): marker, IEP PMID:21190599
- Ucp3 (uncoupling protein 3): marker, IEP PMID:17012607
- Wnt3a (Wnt family member 3A): marker, IEP PMID:19233274

Further genes annotated to more specific terms (32):
Fos, Ghr, Iyd, Tshr, Nkx2-5, Egr1, Runx2, Foxe1, Gh1, Arpc5, Igsf1, Tbl1x, Trhr, Atp5pd, Glis3, Slc5a5, Slc26a4, Tpo, Duoxa2, Ubr1, Irs4, Pax8, Ezh2, Ngfr, Kat6b,
Ppargc1a, Foxi1, Bglap, Slc26a7, Thrb, Inhbb, G6pd

Disease: hypothyroidism
A thyroid gland disease which involves an underproduction of thyroid hormone.
Identifier: DOID:1459
Synonyms: hypothyroidisms; thyroid deficiency; thyroid insufficiency; Thyroid-Stimulating Hormone Deficiencies; Thyroid Stimulating Hormone Deficiency; TSH Deficiencies
Parent terms: is a syndrome; is a thyroid gland disease
Child terms with annotated genes: congenital hypothyroidism (38); Bamforth-Lazarus syndrome (1); IGSF1 deficiency syndrome (1); thyroid hormone resistance syndrome (3); Johanson-Blizzard syndrome (1)
